GO term: deoxyribose phosphate catabolic process
Species: Xenopus laevis
Database: Gene Ontology annotations
Description: The chemical reactions and pathways resulting in the breakdown of deoxyribose phosphate, the phosphorylated sugar 2-deoxy-erythro-pentose.
Identifier: GO:0046386
Synonyms: deoxyribose phosphate breakdown; deoxyribose phosphate catabolism; deoxyribose phosphate degradation
Parent terms: is a organophosphate catabolic process; is a carbohydrate derivative catabolic process
Child terms with annotated genes: purine deoxyribonucleotide catabolic process (2); deoxyribonucleoside triphosphate catabolic process (7); pyrimidine deoxyribonucleotide catabolic process (3)
Aspect: biological process
Evidence codes: IEA electronic annotation

Genes annotated directly (1):
- dera.S (deoxyribose-phosphate aldolase (putative) S homeolog): acts upstream of or within, IEA

Further genes annotated to more specific terms (7):
- dctpp1.L (dCTP pyrophosphatase 1 L homeolog)
- dut.L (deoxyuridine triphosphatase L homeolog)
- dut.S (deoxyuridine triphosphatase S homeolog)
- itpa.L (inosine triphosphatase L homeolog)
- itpa.S (inosine triphosphatase S homeolog)
- nudt16.L (nudix hydrolase 16 L homeolog)
- samhd1.L (SAM domain and HD domain 1 L homeolog)
